Organism: Homo sapiens
Source: miEAA, NPInter precursor

microRNAs (1):
hsa-mir-320a

microRNA set: DNAJC14
